Phenotypes WormBase 2018
Organism: Caenorhabditis elegans
Source: WormEnrichr
Each entry lists genes associated with a phenotype.

lev-1, goa-1, lev-8, elp-1, oig-4 (levamisole response variant WBPhenotype:0000845)
del-4, ins-30, gon-2, npr-2, snf-10, npr-7, ins-4 (bent posture variant WBPhenotype:0002341)
plc-3, pkc-3, dcar-1, rack-1, sta-2, gpa-12, tpa-1 (response to injury variant WBPhenotype:0001840)
goa-1, gpa-16, Y53F4B.40, lin-5, gpr-1, gpr-2 (spindle oscillation variant WBPhenotype:0001960)
unc-55, hbl-1, lin-14, syd-1, oig-1 (synaptic remodeling variant WBPhenotype:0002232)
trt-1, rfs-1, mrt-2, hus-1, wdr-5.1, him-6 (germline mortal WBPhenotype:0000966)
syp-3, him-14, nos-2, chk-2, chkr-2, him-3, zhp-3, tim-1 (crossover defective WBPhenotype:0001814)
hlh-2, let-504, lin-29, lin-42, daf-12, glp-4 (non reflexed gonad arms WBPhenotype:0000396)
hlh-6, tlf-1, lit-1, pop-1, skn-1 (MS lineage variant WBPhenotype:0000933)
xpa-1, lig-4, mrt-2, drh-3, hus-1, rip-1 (DNA damage response variant WBPhenotype:0000739)
fcd-2, lmn-1, hus-1, zen-4, cdk-1 (cell cycle arrest WBPhenotype:0001392)
set-2, spr-5, gck-1, hus-1, set-20, W01C8.8 (transgenerational loss of fertility WBPhenotype:0002168)
let-4, inx-19, ulp-2, unc-94, bltp-3B (intercellular junction variant WBPhenotype:0001658)
jnk-1, phb-2, rict-1, phb-1, aak-2, sgk-1, gei-8 (mitochondrial content increased WBPhenotype:0002267)
lov-1, klp-11, pkd-2, tax-6, cwp-5, osm-3, kap-1, stam-1 (male response to hermaphrodite variant WBPhenotype:0004030)
unc-53, unc-116, axl-1, lag-2, lag-1 (excretory cell development variant WBPhenotype:0000857)
air-1, C53H9.2, icd-2, lem-2, tat-5 (nuclear position defective early emb WBPhenotype:0001027)
let-4, let-502, zoo-1, hmr-1, bltp-3B, Y52B11A.11 (embryonic rupture WBPhenotype:0001812)
oac-48, dmd-3, let-7, C05G5.7, lin-41, mab-3, lin-44, tlp-1 (pointed tail tip male WBPhenotype:0001431)
F59G1.4, lin-4, let-7, C05G5.7, F59G1.10, F59G1.12, F59G1.13 (polysome mRNA association variant WBPhenotype:0002154)
F59G1.4, lin-4, let-7, C05G5.7, F59G1.10, F59G1.12, F59G1.13 (translation repression variant WBPhenotype:0002157)
abu-1, let-520, let-399, let-521, let-543, sel-1, pqn-2 (L4 lethal WBPhenotype:0001003)
unc-44, unc-33, let-421, unc-76, let-409, unc-1, unc-70, unc-51 (curly WBPhenotype:0001329)
unc-22, unc-38, lev-8, unc-68, unc-29, unc-63, unc-50 (cholinergic agonist resistant WBPhenotype:0001578)
F59G1.4, lin-4, F59G1.10, F59G1.12, F59G1.13 (no adult cuticle WBPhenotype:0000428)
F59G1.4, mab-9, lin-4, F59G1.10, F59G1.12, F59G1.13 (male copulatory structure absent WBPhenotype:0000432)
pad-2, nid-1, dpl-1, unc-36, lin-5, coq-1 (ventral nerve cord development variant WBPhenotype:0000515)
med-1, sdn-1, wsp-1, arx-2, rin-1, lin-11, med-2 (cell migration failure WBPhenotype:0000393)
hbl-1, lin-28, lin-12, kin-20, lin-14, lin-42, lin-41, tim-1 (precocious heterochronic variations WBPhenotype:0000439)
tir-1, pqn-41, lin-29, sek-1, 21ur-15583 (non apoptotic cell death variant WBPhenotype:0001173)
lov-1, pkd-2, pdfr-1, pdf-1, mab-3, lin-32 (leaving assay defective WBPhenotype:0002128)
tra-2, tra-1, lin-40, xol-1, tra-3 (hermaphrodite morphology variant WBPhenotype:0001025)
ref-1, cbp-1, cnk-1, pop-1, lin-48, cdk-2, lin-41 (ectopic cell WBPhenotype:0001303)
Y39G10AR.11, pie-1, gsk-3, lit-1, oma-1, dapk-1, pcyt-2.1, oac-39 (C lineage variant WBPhenotype:0000832)
wrm-1, mab-5, ceh-34, lit-1, pop-1, sys-1 (fewer coelomocytes WBPhenotype:0001912)
wrm-1, mab-5, lit-1, pop-1, sys-1 (extra sex myoblasts WBPhenotype:0002192)
ctr-9, rtfo-1, mab-5, pafo-1, cdc-73, leo-1 (cell position defective WBPhenotype:0002402)
sdn-1, mab-9, tba-1, tbb-1, unc-40 (commisure growth variant WBPhenotype:0001672)
adt-2, san-1, ppt-1, mel-11, mud-1, paqr-2 (body length variant WBPhenotype:0001726)
unc-11, mau-8, mau-7, pag-3, unc-84, unc-83 (backward kinker WBPhenotype:0000544)
